Organism: Homo sapiens
Source: ChEA3 tissue library, fibroblast
Content: genes co-expressed with the factor in samples of this tissue

Co-expressed genes (300):
MTCO1P31, DMRTA2, MTND5P19, SIX6, UBBP3, AP3B2, WWP1P1, RPL12P40, AC004159.1, GABRD, HNRNPKP5, POMC, RP11-163G10.2, CELF3, RP11-160C18.2, H3C9P, EIF4BP3, HNRNPA1P66, RP11-466F5.9, RPL12P43, RPRML, CTD-2013N17.1, RPS26P2, EEF1GP8, DRD2,
LRRTM3, RPL7AP73, RP11-286N22.8, HSPA8P20, RPL18AP16, ATP5F1BP1, KRT18P46, ATP5PBP2, RP4-575N6.2, RP11-152C15.1, RP11-215A21.2, TBL1YP1, KRT8P38, RP11-402P6.9, SSU72P6, IFITM5, MMD2, MBD3L3, KRT127P, RP11-274M17.1, NR5A1, BTBD6P1, MESTP4, RP13-75G22.1, RP11-265G8.3,
RP11-804H8.5, ST13P21, KRT18P47, CHCHD3P1, ABHD17AP9, P2RX2, HSPA8P11, RPL7P4, WIZP1, AC004941.5, CTBP2P6, RPS2P24, RP11-3L10.3, SALL1P1, PRAMEF12, ARHGAP36, SLC35G3, RP11-416L21.1, RP11-39C10.1, RP11-467L19.11, RBMXP4, ACTG1P21, RPL9P5, RP11-356M20.1, TPT1P3,
PPP1R2P6, POTEJ, RP4-682E18.1, RP4-764D2.1, FTH1P16, SERTAD4BP, HMGB1P16, RPL23AP26, RP11-613G13.1, GOLGA2P9, RP11-286H14.4, NF1P12, RP11-389O22.5, HNRNPCP10, RPSAP21, XPOTP1, RP11-718B12.1, VDAC2P3, RP11-486E2.1, EXOC5P1, RP11-58A17.2, RP11-685B14.1, GAPDHP76, GFRA2, RP1-101G11.2,
AC025750.5, LYPD8, LA16C-3G11.7, RP4-791C19.1, AC004938.5, AC006026.9, GHSR, RPS15AP24, NRAP, RPS4XP18, IGBP1P3, POU1F1, RPL30P4, RP11-482L11.1, ARL6IP1P2, SHISA7, CTB-95D12.1, RP11-444J21.2, SOD1P3, AC007283.4, LL0XNC01-131B10.2, CTB-187L3.1, ATP5F1AP3, EEF1GP5, NUS1P3,
RPL12P18, RPS8P3, HNRNPA1P53, KLHL1, RP11-40H20.5, RP11-244N20.7, PCDHA1, RP11-544A12.5, RP11-419M24.4, WASF4P, CTD-2666L21.3, RPL4P3, PTBP1P, CHCHD3P2, EIF4A2P1, MYL6P1, RP11-174O3.1, HMGB1P26, RP11-64K12.1, EGLN1P1, RPL23AP64, RPL7P10, AGGF1P3, CTRB2, RPL7P6,
HSPA8P4, ENSAP2, MTRNR2L13, TOMM20P4, RPL4P6, CHD5, UBA52P6, GS1-542M4.3, RP11-219G10.1, RP11-5A11.1, RP11-115L11.1, RP11-42O15.2, GSTO3P, EEF1DP5, RP5-837M10.1, EEF1A1P33, HSP90B2P, GRPEL2P2, JAKMIP1, RPL13AP2, RP11-77K12.5, RP3-455H14.1, PA2G4P2, QRFPR, TSPYL6,
TUBB8, PCDHAC2, RP11-597A11.4, ELAVL4, RPL17P33, RP11-641C17.3, CDK5R2, RP4-595K12.1, RP11-8J23.1, RTN1, SUDS3P1, CTD-2160D9.1, TRIM43B, KLHDC8A, PIP5K1B, HID1, ITPRIPL1, ALOX5, FXYD3, SPTBN4, UBE2L4, RPS4XP16, GPR87, INSM1, PNLIPRP3,
RAP1AP, EEF1A1P31, RP11-325O24.2, IGSF1, LRRC4C, AC000089.3, CTD-2015B23.2, CTD-2299E8.1, RP11-824M15.3, CITED1, RSKR, RPL4P4, RPS7P1, RPL21P112, ATP2B2, RP11-44M6.3, AC138649.1, CACNA1A, RNF122, REM1, CBX1P2, NOG, CD226, MAGEE2, RP11-483K5.2,
RP11-445P17.5, ADCY9, SLC31A1P1, HTATSF1P1, ATP5PBP6, RPL7P26, MIX23, IRX4, CFAP47, PAICSP7, RP1-232L24.4, WFIKKN2, CTD-2349P21.1, CTC-425K20.1, SHROOM1, RP13-228J13.6, RP11-767C4.1, FSHB, KRT8P2, RP11-234B24.5, RP11-432M8.12, RP11-69M1.3, EEF1A1P8, RP11-432M8.18, DHX9P1,
SLC39A12, CTD-2014N11.3, PRAMEF8, LYPD4, AC000367.1, TNFRSF25, KLHL30, NOL4, AC005776.1, C1DP3, RP3-323B6.1, BRWD1P1, BTBD7P1, TMEM132E, NPM1P28, RP4-792G4.3, DPP3P2, RP11-5O23.1, PLD5, RPS2P6, KCNH7, NUS1P2, NRBF2P2, RP13-926M18.1, ZNF280B,
RP11-334E6.2, RP5-972B16.2, GJD2, RPL7P20, NONOP2, SPATA4, MED28P7, AMER3, MOGAT3, HDHD3, PRELID3BP10, ZC2HC1C, OVOL2, RP11-603B24.2, CHAD, SCAND3, OR7E126P, HMGN2P10, ARPC3P5, RPS15AP5, RPL19P20, RPL18AP8, USP12PX, TNPO1P3, USP12PY

Transcription factor: LHX3 (LIM homeobox 3)
